Regulator (lncRNA or gene): miR-491-5p
Species: Homo sapiens
Database: LncTarD

Negatively regulated targets (1):
- PRINS (psoriasis associated non-protein coding RNA induced by stress): Colorectal adenocarcinoma, sponge, apoptosis process(-); PMID 28149533
